# TMOD4

Organism: Homo sapiens
Source: Harmonizome dataset Pathway Commons Protein-Protein Interactions
Set type: interacting protein
Association: protein-protein associations from low-throughput or high-throughput protein-protein interaction data
Measurement: association by data aggregation

tropomodulin 4 (muscle).  (NCBI Entrez Gene Database, 29765)

Genes (25):
ACAD11, AHSA1, AIP, APP, CACYBP, CCDC117, CDC37, CDC37L1, CHORDC1, FKBP4, FKBP5, GLMN, HSP90AA1, HSP90AB1, NEB, PPP5C, PTGES3, RPS7, STIP1, STUB1, TOMM34, TTC4, TUBA1A, USP19, XPO1

Link: http://www.ncbi.nlm.nih.gov/gene/29765
